GO term: defasciculation of motor neuron axon
Species: Drosophila melanogaster
Database: Gene Ontology annotations
Description: Separation of a motor axon away from a bundle of axons known as a fascicle.
Identifier: GO:0007415
Parent terms: is a axonal defasciculation
Aspect: biological process
Evidence codes: IGI genetic interaction; IMP mutant phenotype

Genes annotated directly (8):
- beat-Ia (beaten path Ia): involved in, IGI with beat-Ic PMID:11714679; IMP PMID:8978609
- beat-Ic (beaten path Ic): involved in, IGI with beat-Ia PMID:11714679
- pbl (pebble): involved in, IMP PMID:23177958
- Ptp69D (Protein tyrosine phosphatase 69D): involved in, IGI with Ptp99A PMID:8598046; IMP PMID:8598046
- Ptp99A (Protein tyrosine phosphatase 99A): involved in, IGI with Ptp69D PMID:8598046
- RhoGAPp190 (Rho GTPase activating protein p190): involved in, IMP PMID:23177958
- tok (tolkin): involved in, IMP PMID:16971470
- trol (terribly reduced optic lobes): involved in, IMP PMID:23028146
